Organism: Canis lupus familiaris
Source: Gene Ontology annotations
Aspect: molecular function
Evidence codes: IEA electronic annotation

Genes annotated directly (3):
- CDK1: enables, IEA
- CDK10: enables, IEA
- CDK2: enables, IEA

Further genes annotated to more specific terms (25):
A0A8I3N1C2, CCND3, CCNK, CDK11, CDK12, CDK13, CDK14, CDK15, CDK17, CDK18, CDK19, CDK3, CDK4, CDK5, CDK6, CDK7, CDK8, CDK9, CDKL1, CDKL2, CDKL3, CDKL4, CDKL5, LOC120285835, MOK

GO term: cyclin-dependent protein kinase activity
Cyclin-dependent catalysis of the phosphorylation of an amino acid residue in a protein, usually according to the reaction: a protein + ATP = a phosphoprotein + ADP.
Identifier: GO:0097472
Parent terms: is a protein kinase activity
Child terms with annotated genes: cyclin-dependent protein serine/threonine kinase activity (28)
